Set: vent
Species: Danio rerio
Database: FishEnrichr library Phenotype GeneRIF
Set type: genes linked to the term through PubMed papers that mention both

Genes (15):
192346, bmp4, chrd, ctnnb1, eve1, fgf8a, grk5, lrp6, nanog, pou5f3, runx2a, runx2b, sox32, vox, zmiz2
